SPHKAP (Homo sapiens): relations recorded in MSigDB transcription factor motif sets

SPHKAP has its expression controlled by FOXJ1; GATA1; ZEB1.